tRNA pseudouridine(13) synthase activity
Gallus gallus, Gene Ontology annotations

Catalysis of the reaction: uridine(13) in tRNA = pseudouridine(13) in tRNA.

Identifier: GO:0160150
Parent terms: is a tRNA pseudouridine synthase activity
Aspect: molecular function
Evidence codes: IEA electronic annotation

Genes annotated directly (1):
- PUS7 (pseudouridine synthase 7): enables, IEA
